# deadenylation-independent decapping of nuclear-transcribed mRNA

Organism: Drosophila melanogaster
Source: Gene Ontology annotations
Aspect: biological process
Evidence codes: IBA biological aspect of ancestor; IDA direct assay; IEA electronic annotation; IMP mutant phenotype

Cleavage of the 5'-cap of a nuclear-transcribed mRNA that is independent of poly(A) tail shortening.

Genes annotated directly (6):
- Ge-1 (Ge-1): involved in, IEA; IBA
- DCP1 (Decapping protein 1): involved in, IDA PMID:23863838; IBA
- DCP2 (Decapping protein 2): involved in, IMP PMID:31863588
- me31B (maternal expression at 31B): involved in, IDA PMID:23863838
- Edc3 (Enhancer of decapping 3): involved in, IEA; IBA
- Cnot4 (CCR4-NOT transcription complex subunit 4): involved in, IBA

Identifier: GO:0031087
Synonyms: deadenylylation-independent decapping
Parent terms: is a mRNA methylguanosine-cap decapping; part of nuclear-transcribed mRNA catabolic process, deadenylation-independent decay
